Organism: Homo sapiens
Source: LncTarD

Positively regulated targets (1):
- HHIP (hedgehog interacting protein): Hepatocellular carcinoma, interact with protein, cell proliferation(-);apoptosis process(+);cell migration(-);cell invasion(-); PMID 31604528

Regulator (lncRNA or gene): HHIP-AS1 (HHIP antisense RNA 1)
